Hodgkin's lymphoma
Homo sapiens, DISEASES (Jensen lab), experiments channel; confidence from 1 to 5

A lymphoma that is marked by the presence of a type of cell called the Reed-Sternberg cell.

Identifier: DOID:8567
Synonyms: CHL; HL; Hodgkin's disease; Hodgkin's sarcoma; Hodgkin disease; Hodgkin lymphoma
Parent terms: is a lymphoma
Child terms with annotated genes: Hodgkin's lymphoma, nodular sclerosis (13)

Genes annotated directly: confidence 1, TIGA (225):
ACE, ACSM1, ACSM3, ADD1, ADM5, ALDOA, AOPEP, ARHGEF28, ATP13A4, ATP13A5, ATP6V1F, ATP6V1G2, AXIN1, B4GALT4, BCL2L12, BOLA2B, BRME1, BTG4, C10orf53, C12orf71, CACNA1I, CALU, CC2D1A, CCDC136, CCDC33,
CD40, CDCP2, CEP70, CHAT, CIC, CLEC2D, COL11A2, CORO1A, CPLANE1, CPT1C, CYB561, CYB5R5, DCAF15, DCAF7, DCUN1D3, DDX39B, DECR2, DEDD2, DLK1, DYRK1B, ENTHD1, EOMES, ERCC6, ERF, ERI2,
ESYT3, FAM187B, FAM193A, FBL, FCGRT, FGFR1OP2, FLNC, FXYD1, FXYD3, FXYD5, FXYD7, GARIN1A, GARIN1B, GDPD3, GOLGA6A, GRAMD1A, GSK3A, HBS1L, HLA-DOA, HLA-DPA1, HLA-DPB1, HLA-DQA1, HLA-DRB1, HPN, IGSF11,
INTS13, IP6K3, IRF3, ISLR, ISLR2, ITPR3, KCNC1, KCNH6, KCP, KIAA1210, KIF16B, KLRB1, KRT12, KRT20, KRT23, KRT39, KRT40, KRTAP1-1, KRTAP1-3, KRTAP1-4, KRTAP1-5, KRTAP2-1, KRTAP2-2, KRTAP2-3, KRTAP3-1,
KRTAP3-2, KRTAP3-3, LEMD2, LEUTX, LGI4, LTA, MAGEC1, MAGEC2, MAGEC3, MAPK3, MBD3, MCCD1, MED21, MEGF11, MEX3D, MICB, MLN, MMP9, MRAS, MREG, MRPL28, MRPL37, MYOD1, NANOS3, NCOA5,
NFKBIL1, NIPBL, NISCH, NME4, NOSIP, NPIPB13, NT5DC2, ONECUT3, OPN1SW, OTOG, P2RX3, PAFAH1B3, PAPOLG, PBRM1, PDGFD, PECR, PGAP6, PGRMC1, PHF7, PLAAT1, PODNL1, POU2AF1, POU2AF2, POU2AF3, POU2F2,
PPP4C, PRG2, PRG3, PRMT1, PRPF8, PRR12, PRR19, PRRG2, PSMC4, PTPRK, PUS10, RAB11A, RAB11FIP3, RCN3, REL, REXO5, RFX1, RILP, RPA1, RPS11, RPS19BP1, RRAS, RTN4RL2, RXRB, SCAF1,
SCN1B, SEMA3G, SERGEF, SERPINF1, SERPINF2, SH3BP2, SHANK2, SLC12A5, SLC18A3, SLC39A7, SLC43A1, SLC43A3, SLX1A, SMTNL1, SMYD4, SPMIP1, SSBP3, STAB1, STRA6, SULT1A3, TANC2, TBX6, TCEANC2, TCF3, TEX55,
THEMIS, THUMPD1, TIMM10, TLCD2, TM7SF3, TMEM145, TMEM169, TMEM59, TNF, TNIP2, TNNC1, UBE2L6, UPK1B, UQCC2, UQCC5, UQCR11, WDR81, XRCC5, YPEL3, ZNF440, ZNF441, ZNF491, ZNF526, ZNF823, ZSWIM4

Genes annotated directly: confidence 2, TIGA (15):
- AHI1 (Abelson helper integration site 1)
- BTNL2 (butyrophilin like 2)
- CCNI2 (cyclin I family member 2)
- GATA3 (GATA binding protein 3)
- HLA-DRA (major histocompatibility complex, class II, DR alpha)
- HLA-DRB5 (major histocompatibility complex, class II, DR beta 5)
- IL13 (interleukin 13)
- IL4 (interleukin 4)
- KIF3A (kinesin family member 3A)
- LPP (LIM domain containing preferred translocation partner in lipoma)
- MYB (MYB proto-oncogene, transcription factor)
- RAD50 (RAD50 double strand break repair protein)
- SEPTIN8 (septin 8)
- TAF3 (TATA-box binding protein associated factor 3)
- TSBP1 (testis expressed basic protein 1)

Further genes annotated to more specific terms (5):
- CDC16 (cell division cycle 16)
- CFAP97D2 (CFAP97 domain containing 2)
- CHAMP1 (chromosome alignment maintaining phosphoprotein 1)
- CLEC16A (C-type lectin domain containing 16A)
- UPF3A (UPF3A regulator of nonsense mediated mRNA decay)
